Gene list: Acetoacetyl-CoA
Organism: Homo sapiens
Source: Harmonizome dataset HMDB Metabolites of Enzymes
Set type: metabolite
Association: protein-metabolite associations by manual literature curation
Measurement: association by literature curation
A 3-oxoacyl-CoA that results from the formal condensation of the thiol group of coenzyme A with the carboxy group of acetoacetic acid. (Chemical Entities of Biological Interest Ontology, CHEBI_15345)
Link: http://www.hmdb.ca/metabolites/HMDB01484

Genes (19):
- ACAA1 (acetyl-CoA acyltransferase 1)
- ELOVL1 (ELOVL fatty acid elongase 1)
- HADHA (hydroxyacyl-CoA dehydrogenase trifunctional multienzyme complex subunit alpha)
- HSD17B12 (hydroxysteroid 17-beta dehydrogenase 12)
- ACAT1 (acetyl-CoA acetyltransferase 1)
- ACAA2 (acetyl-CoA acyltransferase 2)
- EHHADH (enoyl-CoA hydratase and 3-hydroxyacyl CoA dehydrogenase)
- HADHB (hydroxyacyl-CoA dehydrogenase trifunctional multienzyme complex subunit beta)
- CRYL1 (crystallin lambda 1)
- HADH (hydroxyacyl-CoA dehydrogenase)
- AACS (acetoacetyl-CoA synthetase)
- HMGCS2 (3-hydroxy-3-methylglutaryl-CoA synthase 2)
- HSD17B4 (hydroxysteroid 17-beta dehydrogenase 4)
- OXCT1 (3-oxoacid CoA-transferase 1)
- HSD17B10 (hydroxysteroid 17-beta dehydrogenase 10)
- HMGCS1 (3-hydroxy-3-methylglutaryl-CoA synthase 1)
- OXCT2 (3-oxoacid CoA-transferase 2)
- ACAT2 (acetyl-CoA acetyltransferase 2)
- ELOVL2 (ELOVL fatty acid elongase 2)
